# pyrimidine deoxyribonucleotides biosynthesis from CTP

Organism: Homo sapiens
Source: Biocyc, Enrichment Map gene sets

Genes (14):
NME4, RRM2, TYMS, NME5, NME3, RRM1, NME1, RRM2B, DCTD, NME6, NTPCR, NME7, NME2, DTYMK

Identifier: PWY-7210
